Organism: Rattus norvegicus
Source: Gene Ontology annotations
Aspect: biological process
Evidence codes: ISO sequence orthology; ISS sequence or structural similarity

Genes annotated directly (1):
- Ybx1 (Y box binding protein 1): involved in, ISS; ISO

Further genes annotated to more specific terms (5):
- Ssb (small RNA binding exonuclease protection factor La)
- Ssbl1 (small RNA binding exonuclease protection factor La like 1)
- Tomm20 (translocase of outer mitochondrial membrane 20)
- Tomm20l (translocase of outer mitochondrial membrane 20 like)
- Xpot

GO term: tRNA transport
The directed movement of tRNA, transfer ribonucleic acid, into, out of or within a cell, or between cells, by means of some agent such as a transporter or pore.
Identifier: GO:0051031
Parent terms: is a RNA transport
Child terms with annotated genes: tRNA export from nucleus (3); tRNA import into mitochondrion (2)
